Phenotype: Hypothyroidism
Species: Homo sapiens
Database: Human Phenotype Ontology gene annotations
Description: Deficiency of thyroid hormone.
Identifier: HP:0000821
Synonyms: Low T4; Underactive thyroid
Parent terms: is a Abnormality of thyroid physiology
Child terms with annotated genes: Primary hypothyroidism (6); Congenital hypothyroidism (33); Compensated hypothyroidism (9); Central hypothyroidism (77)

Genes with this phenotype in their diseases (360):
- LIFR: Stüve-Wiedemann syndrome (ORPHA:3206, occasional)
- FGF13: developmental and epileptic encephalopathy, 90 (OMIM:301058, 1/7)
- PROKR2 (prokineticin receptor 2): Pituitary stalk interruption syndrome (ORPHA:95496, frequent)
- HBB: Beta-thalassemia major (ORPHA:231214, occasional); Beta-thalassemia intermedia (ORPHA:231222, very rare); Unstable beta globin chain variant disease (ORPHA:231226, occasional)
- WDR11 (WD repeat domain 11): Pituitary stalk interruption syndrome (ORPHA:95496, frequent)
- POLG: Autosomal dominant progressive external ophthalmoplegia (ORPHA:254892, very rare)
- ATPAF2: Isolated ATP synthase deficiency (ORPHA:254913, occasional)
- EXOSC2: retinitis pigmentosa-hearing loss-premature aging-short stature-facial dysmorphism syndrome (OMIM:617763, 2/3)
- FOXH1: Microform holoprosencephaly (ORPHA:280200, occasional)
- MKKS: Bardet-Biedl syndrome (ORPHA:110, occasional)
- KCNJ11: Transient neonatal diabetes mellitus (ORPHA:99886, occasional)
- ALG8 (ALG8 alpha-1,3-glucosyltransferase): ALG8-congenital disorder of glycosylation (OMIM:608104, 1/3)
- FLCN: Potocki-Lupski syndrome (OMIM:610883, occasional)
- MOGS: MOGS-CDG (ORPHA:79330, occasional)
- TMEM270: Williams syndrome (ORPHA:904, occasional)
- RAG1: Omenn syndrome (ORPHA:39041, occasional)
- ZFP57: Transient neonatal diabetes mellitus (ORPHA:99886, occasional)
- KMT2D: choanal atresia-athelia-hypothyroidism-delayed puberty-short stature syndrome (OMIM:620186, 1/9); Kabuki syndrome 1 (OMIM:147920, 4/4)
- KISS1R: central precocious puberty 1 (OMIM:176400, occasional)
- LIG4: LIG4 syndrome (ORPHA:99812, occasional); DNA ligase IV deficiency (OMIM:606593, 2/4)
- HNRNPK: Neurodevelopmental disorder-craniofacial dysmorphism-cardiac defect-skeletal anomalies syndrome due to a point mutation (ORPHA:453504, occasional); Neurodevelopmental disorder-craniofacial dysmorphism-cardiac defect-skeletal anomalies syndrome due to 9q21.3 microdeletion (ORPHA:352665, occasional)
- VPS33B (VPS33B late endosome and lysosome associated): Arthrogryposis-renal dysfunction-cholestasis syndrome (ORPHA:2697, occasional)
- CYP27A1: Cerebrotendinous xanthomatosis (ORPHA:909, occasional)
- TRIP13: Mosaic variegated aneuploidy syndrome (ORPHA:1052, occasional)
- MT-TQ: MELAS (ORPHA:550, very rare)
- IFT27: Bardet-Biedl syndrome (ORPHA:110, occasional)
- PTRH2: Infantile multisystem neurologic-endocrine-pancreatic disease (ORPHA:456312, occasional); neurologic, endocrine, and pancreatic disease, multisystem, infantile-onset 1 (OMIM:616263, 2/2)
- NR1H4: Intrahepatic cholestasis of pregnancy (ORPHA:69665, very rare)
- IGSF1 (immunoglobulin superfamily member 1): X-linked central congenital hypothyroidism with late-onset testicular enlargement (OMIM:300888, 17/17)
- POLR3GL: short stature, oligodontia, dysmorphic facies, and motor delay (OMIM:619234, 2/3)
- POLG2: Autosomal dominant progressive external ophthalmoplegia (ORPHA:254892, very rare)
- ATP5MK (ATP synthase membrane subunit k): Isolated ATP synthase deficiency (ORPHA:254913, occasional)
- GCH1: Autosomal dominant dopa-responsive dystonia (ORPHA:98808, occasional)
- NODAL: Microform holoprosencephaly (ORPHA:280200, occasional)
- SIX3: Microform holoprosencephaly (ORPHA:280200, occasional)
- JAK1: autoinflammation, immune dysregulation, and eosinophilia (OMIM:618999)
- NCF1: Williams syndrome (ORPHA:904, occasional)
- ABCC8: Transient neonatal diabetes mellitus (ORPHA:99886, occasional)
- RMRP (RNA component of mitochondrial RNA processing endoribonuclease): Omenn syndrome (ORPHA:39041, occasional)
- CTNS: Juvenile nephropathic cystinosis (ORPHA:411634, occasional)
- MT-TL1: MELAS (ORPHA:550, very rare); Mitochondrial DNA-related progressive external ophthalmoplegia (ORPHA:663, frequent)
- MT-TL2: Mitochondrial DNA-related progressive external ophthalmoplegia (ORPHA:663, frequent)
- PPP1R15B: microcephaly, short stature, and impaired glucose metabolism 2 (OMIM:616817, occasional); Primary microcephaly-mild intellectual disability-young-onset diabetes syndrome (ORPHA:391408, occasional)
- APC: Cenani-Lenz syndrome (ORPHA:3258, occasional); Familial adenomatous polyposis (ORPHA:733, very rare)
- IMPDH2: Autosomal dominant dopa-responsive dystonia (ORPHA:98808, occasional)
- CASZ1: 1p36 deletion syndrome (ORPHA:1606, occasional)
- PDPN: 1p36 deletion syndrome (ORPHA:1606, occasional)
- ATP5PO: Isolated ATP synthase deficiency (ORPHA:254913, occasional)
- RFC4: Morimoto-Ryu-Malicdan neuromuscular syndrome (OMIM:621010, 1/1)
- ATP11A (ATPase phospholipid transporting 11A): leukodystrophy, hypomyelinating, 24 (OMIM:619851, 1/1)
- STEAP3 (STEAP3 metalloreductase): Severe congenital hypochromic anemia with ringed sideroblasts (ORPHA:300298, occasional)
- CHD8 (chromodomain helicase DNA binding protein 8): 14q11.2 microduplication syndrome (ORPHA:261229, occasional); intellectual developmental disorder with autism and macrocephaly (OMIM:615032, 2/10)
- HNF1B: HNF1B-related autosomal dominant tubulointerstitial kidney disease (ORPHA:93111, occasional)
- ELN (elastin): Williams syndrome (ORPHA:904, occasional); Williams-Beuren syndrome (OMIM:194050, 10%)
- PMM2: PMM2-congenital disorder of glycosylation (OMIM:212065)
- TRMT10A: Primary microcephaly-mild intellectual disability-young-onset diabetes syndrome (ORPHA:391408, occasional)
- KCNAB2: 1p36 deletion syndrome (ORPHA:1606, occasional)
- CCDC47: trichohepatoneurodevelopmental syndrome (OMIM:618268, 1/3)
- SLC5A5: thyroid dyshormonogenesis 1 (OMIM:274400)
- DNM1L: Autosomal dominant optic atrophy, classic form (ORPHA:98673, very rare)
- GRIN2B: intellectual developmental disorder, autosomal dominant 6, with or without seizures (OMIM:613970, 1/6)
- ADAMTSL2: Geleophysic dysplasia (ORPHA:2623, very rare)
- HPD: Hawkinsinuria (ORPHA:2118, occasional)
- PHF21A: Potocki-Shaffer syndrome (ORPHA:52022, occasional)
- SRD5A3 (steroid 5 alpha-reductase 3): SRD5A3-CDG (ORPHA:324737, occasional)
- IFIH1: Aicardi-Goutieres syndrome 7 (OMIM:615846, 1/5); Aicardi-Goutières syndrome (ORPHA:51, occasional)
- TBL2: Williams syndrome (ORPHA:904, occasional)
- FGFR1: Microform holoprosencephaly (ORPHA:280200, occasional)
- CBLB: autoimmune disease, multisystem, infantile-onset, 3 (OMIM:620430, 2/3)
- METTL27: Williams syndrome (ORPHA:904, occasional)
- TTC8: Bardet-Biedl syndrome (ORPHA:110, occasional)
- AFF4: Cognitive impairment-coarse facies-heart defects-obesity-pulmonary involvement-short stature-skeletal dysplasia syndrome (ORPHA:444077, occasional)
- TSC2: tuberous sclerosis 2 (OMIM:613254)
- TREX1: Aicardi-Goutières syndrome (ORPHA:51, occasional); Aicardi-Goutieres syndrome 1 (OMIM:225750, 6/79)
- DLL1: Microform holoprosencephaly (ORPHA:280200, occasional)
- SLC16A2: Allan-Herndon-Dudley syndrome (OMIM:300523)
- SASH3: immunodeficiency 102 (OMIM:301082, 2/4)
- FDX2: mitochondrial myopathy, episodic, with optic atrophy and reversible leukoencephalopathy (OMIM:251900, very rare)
- HIRA: 22q11.2 deletion syndrome (ORPHA:567, occasional)
- LRBA: combined immunodeficiency due to LRBA deficiency (OMIM:614700, 1/5)
- VIPAS39: Arthrogryposis-renal dysfunction-cholestasis syndrome (ORPHA:2697, occasional)
- HGD: Alkaptonuria (ORPHA:56, occasional)
- LRP4: Cenani-Lenz syndrome (ORPHA:3258, occasional)
- TANGO2: recurrent metabolic encephalomyopathic crises-rhabdomyolysis-cardiac arrhythmia-intellectual disability syndrome (OMIM:616878)
- MT-ATP8: Isolated ATP synthase deficiency (ORPHA:254913, occasional)
- FBN1: Geleophysic dysplasia (ORPHA:2623, very rare)
- ATP5F1D: Isolated ATP synthase deficiency (ORPHA:254913, occasional)
- IYD: thyroid dyshormonogenesis 4 (OMIM:274800)
- TRIM32: Bardet-Biedl syndrome (ORPHA:110, occasional)
- CEP290: Bardet-Biedl syndrome (ORPHA:110, occasional)
- NPHP1: Bardet-Biedl syndrome (ORPHA:110, occasional)
- ADA: Omenn syndrome (ORPHA:39041, occasional)
- CDKN1C: Silver-Russell syndrome due to a point mutation (ORPHA:397590, occasional)
- RREB1: 22q11.2 deletion syndrome (ORPHA:567, occasional)
- IFT172: Bardet-Biedl syndrome (ORPHA:110, occasional)
- GP1BB: 22q11.2 deletion syndrome (ORPHA:567, occasional)
- MCM8: premature ovarian failure 10 (OMIM:612885)
- HSD17B3: 46,XY disorder of sex development due to 17-beta-hydroxysteroid dehydrogenase 3 deficiency (OMIM:264300)
- DDB1 (damage specific DNA binding protein 1): White-Kernohan syndrome (OMIM:619426, 1/8)
- CD274: infantile onset multisystem autoimmune disease 5 (OMIM:621235, 1/2)
- SEC24C: 22q11.2 deletion syndrome (ORPHA:567, occasional)
- FMR1: Fragile X-associated tremor/ataxia syndrome (ORPHA:93256, occasional); fragile X-associated tremor/ataxia syndrome (OMIM:300623)
- TWNK: Autosomal dominant progressive external ophthalmoplegia (ORPHA:254892, very rare)
- FUCA1: Fucosidosis (ORPHA:349, very frequent)
- MARK2 (microtubule affinity regulating kinase 2): autosomal dominant intellectual developmental disorder 76 (OMIM:621285, 1/1)
- SOX17: primary pulmonary hypertension 7 (OMIM:621248, 1/1)
- ARL6: Bardet-Biedl syndrome (ORPHA:110, occasional)
- ADCY5: Dyskinesia with Orofacial Involvement, Autosomal Recessive (OMIM:619647, 2/6)
- SKIC2: Trichohepatoenteric syndrome (ORPHA:84064, very rare)
- HMGA2: Silver-Russell syndrome due to a point mutation (ORPHA:397590, occasional)
- PTEN: Cowden syndrome 1 (OMIM:158350)
- FOXN1: T-cell immunodeficiency with thymic aplasia (ORPHA:83471, occasional)
- IFT74: Bardet-Biedl syndrome (ORPHA:110, occasional)
- HDAC4: 2q37 microdeletion syndrome (OMIM:600430, 2/7)
- PIEZO1: lymphatic malformation 6 (OMIM:616843)
- BAZ1B: Williams syndrome (ORPHA:904, occasional)
- PLVAP: diarrhea 10, protein-losing enteropathy type (OMIM:618183)
- EXT2: Potocki-Shaffer syndrome (ORPHA:52022, occasional)
- PLAGL1: Transient neonatal diabetes mellitus (ORPHA:99886, occasional)
- ADAT3: Intellectual disability-strabismus syndrome (ORPHA:363528, very rare)
- CRELD1 (CRELD disulfide isomerase 1): Jeffries-Lakhani neurodevelopmental syndrome (OMIM:620771, 2/18)
- NR4A2: Autosomal dominant dopa-responsive dystonia (ORPHA:98808, occasional)
- PIK3CA: Cowden syndrome 5 (OMIM:615108)
- RAI1: Smith-Magenis syndrome (ORPHA:819, occasional); Potocki-Lupski syndrome (OMIM:610883, occasional)
- CHD7 (chromodomain helicase DNA binding protein 7): CHARGE syndrome (OMIM:214800); Omenn syndrome (ORPHA:39041, occasional)
- LHX4 (LIM homeobox 4): Pituitary stalk interruption syndrome (ORPHA:95496, frequent); short stature-pituitary and cerebellar defects-small sella turcica syndrome (OMIM:262700)
- STAT1: autoimmune enteropathy and endocrinopathy - susceptibility to chronic infections syndrome (OMIM:614162, occasional)
- ADAR: Aicardi-Goutières syndrome (ORPHA:51, occasional)
- GNAS: pseudohypoparathyroidism type 1C (OMIM:612462); pseudohypoparathyroidism type 1A (OMIM:103580, 1/2)
- EIF2AK3: Wolcott-Rallison syndrome (ORPHA:1667, occasional)
- TBX1: DiGeorge syndrome (OMIM:188400); 22q11.2 deletion syndrome (ORPHA:567, occasional)
- GLI2: Microform holoprosencephaly (ORPHA:280200, occasional)
- GNA11: Cutis marmorata telangiectatica congenita (ORPHA:1556, occasional)
- SCN4A: Acetazolamide-responsive myotonia (ORPHA:99736, occasional)
- LTBP3: Geleophysic dysplasia (ORPHA:2623, very rare)
- FGF8: Microform holoprosencephaly (ORPHA:280200, occasional)
- SLC6A17: Progressive essential tremor-speech impairment-facial dysmorphism-intellectual disability-abnormal behavior syndrome (ORPHA:457212, occasional)
- MARS1: severe early-onset pulmonary alveolar proteinosis due to MARS deficiency (OMIM:615486, 1/1)
- GNE: GNE myopathy (ORPHA:602, frequent)
- MT-CO1: MELAS (ORPHA:550, very rare)
- ABCB4: Intrahepatic cholestasis of pregnancy (ORPHA:69665, very rare)
- MLXIPL: Williams-Beuren syndrome (OMIM:194050, 10%)
- SRY: 45,X/46,XY mixed gonadal dysgenesis (ORPHA:1772, occasional)
- RFC2: Williams syndrome (ORPHA:904, occasional)
- ASH1L: intellectual developmental disorder, autosomal dominant 52 (OMIM:617796, 1/5)
- STAT3: STAT3-related early-onset multisystem autoimmune disease (OMIM:615952, 3/18)
- MTTP: Abetalipoproteinemia (ORPHA:14, very rare)
- HYMAI: Transient neonatal diabetes mellitus (ORPHA:99886, occasional)
- LSM11: Aicardi-Goutières syndrome (ORPHA:51, occasional)
- CLIP2: Williams syndrome (ORPHA:904, occasional)
- UFD1: 22q11.2 deletion syndrome (ORPHA:567, occasional)
- KARS1: leukoencephalopathy, progressive, infantile-onset, with or without deafness (OMIM:619147, 1/1)
- TIAM1: neurodevelopmental disorder with language delay and seizures (OMIM:619908, 3/4)
- STX1A: Williams syndrome (ORPHA:904, occasional)
- CD4: Whipple disease (ORPHA:3452, occasional)
- FUT8: congenital disorder of glycosylation with defective fucosylation 1 (OMIM:618005, 1/3)
- ALMS1: Alstrom syndrome (OMIM:203800)
- UGGT1: Congenital disorder of glycosylation, type IICC (OMIM:621381, 1/1)
- UBR1: Johanson-Blizzard syndrome (OMIM:243800)
- MDM4: bone marrow failure syndrome 6 (OMIM:618849, 1/4)
- GTPBP2: Jaberi-Elahi syndrome (OMIM:617988, 1/1)
- ATP5F1E: Isolated ATP synthase deficiency (ORPHA:254913, occasional)
- PDCD1: autoimmune disease with susceptibility to mycobacterium tuberculosis (OMIM:621004, 1/1)
- MT-TN: Mitochondrial DNA-related progressive external ophthalmoplegia (ORPHA:663, frequent)
- INSR: Rabson-Mendenhall syndrome (ORPHA:769, occasional)
- TGIF1: Microform holoprosencephaly (ORPHA:280200, occasional)
- CDKN1B: multiple endocrine neoplasia type 4 (OMIM:610755, 1/1)
- POU1F1: pituitary hormone deficiency, combined, 1 (OMIM:613038, 1/1)
- GRIA1: intellectual developmental disorder, autosomal dominant 67 (OMIM:619927, 1/4)
- BUB3: Mosaic variegated aneuploidy syndrome (ORPHA:1052, occasional)
- FKBP6: Williams syndrome (ORPHA:904, occasional)
- SDCCAG8 (SHH signaling and ciliogenesis regulator SDCCAG8): Bardet-Biedl syndrome (ORPHA:110, occasional)
- SLC25A4: Autosomal dominant progressive external ophthalmoplegia (ORPHA:254892, very rare)
- GYG1: Glycogen storage disease with severe cardiomyopathy due to glycogenin deficiency (ORPHA:263297)
- MT-ND6: MELAS (ORPHA:550, very rare)
- CD55 (CD55 molecule (Cromer blood group)): protein-losing enteropathy (OMIM:226300, 3/11)
- DACT1: Townes-Brocks syndrome (ORPHA:857, occasional)
- LRRC8C: telangiectasia, impaired intellectual development, microcephaly, metaphyseal dysplasia, eye abnormalities, and short stature (OMIM:621056, 1/1)
- DYRK1A: DYRK1A-related intellectual disability syndrome due to 21q22.13q22.2 microdeletion (ORPHA:268261, very rare)
- EIF4H: Williams syndrome (ORPHA:904, occasional)
- RNASEH2A: Aicardi-Goutières syndrome (ORPHA:51, occasional)
- ZFX: intellectual developmental disorder, X-linked, syndromic 37 (OMIM:301118, 1/11)
- DNAJC30 (DnaJ heat shock protein family (Hsp40) member C30): Williams syndrome (ORPHA:904, occasional)
- RNU6ATAC (RNA, U6atac small nuclear): Mendez-Johnson immunoneurologic syndrome (OMIM:621585, 3/4)
- BBS5: Bardet-Biedl syndrome (ORPHA:110, occasional)
- TSHB: isolated thyroid-stimulating hormone deficiency (OMIM:275100, 3/3)
- CRIPTO: Microform holoprosencephaly (ORPHA:280200, occasional)
- IGF2: Silver-Russell syndrome due to a point mutation (ORPHA:397590, occasional)
- CFAP418: Bardet-Biedl syndrome (ORPHA:110, occasional)
- GTF2IRD1: Williams syndrome (ORPHA:904, occasional)
- DNA2: Rothmund-Thomson syndrome type 4 (OMIM:620819, 5/6)
- ACP5 (acid phosphatase 5, tartrate resistant): Spondyloenchondrodysplasia with immune dysregulation (OMIM:607944); Spondyloenchondrodysplasia (ORPHA:1855, very rare)
- APC2 (APC regulator of Wnt signaling pathway 2): Sotos syndrome (ORPHA:821, very rare)
- CDON: Microform holoprosencephaly (ORPHA:280200, occasional); Pituitary stalk interruption syndrome (ORPHA:95496, frequent)
- NSD1: Sotos syndrome (ORPHA:821, very rare)
- BUD23: Williams syndrome (ORPHA:904, occasional)
- MSL2 (MSL complex subunit 2): Karayol-Borroto-Haghshenas neurodevelopmental syndrome (OMIM:620985, 1/1)
- BBS9: Bardet-Biedl syndrome (ORPHA:110, occasional)
- TPO: thyroid dyshormonogenesis 2A (OMIM:274500, 1/1)
- BBS4: Bardet-Biedl syndrome (ORPHA:110, occasional)
- MT-CO3: MELAS (ORPHA:550, very rare)
- SAMHD1: Aicardi-Goutières syndrome (ORPHA:51, occasional)
- PNPLA6: Oliver-McFarlane syndrome (OMIM:275400, 6/7); Trichomegaly-retina pigmentary degeneration-dwarfism syndrome (ORPHA:3363, frequent)
- SHH: Microform holoprosencephaly (ORPHA:280200, occasional)
- GeneID:136932118: congenital nongoitrous hypothyroidism 3 (OMIM:609893, 13/13)
- HLA-DRB1: Sarcoidosis (ORPHA:797, very rare)
- SKIC3: Trichohepatoenteric syndrome (ORPHA:84064, very rare)
- IL2RA: immunodeficiency due to CD25 deficiency (OMIM:606367, 1/1)
- PRKCZ: 1p36 deletion syndrome (ORPHA:1606, occasional)
- ALG2: congenital disorder of glycosylation, type Ii (OMIM:607906, 1/3)
- BUB1: Mosaic variegated aneuploidy syndrome (ORPHA:1052, occasional)
- NR6A1: oculovertebral syndrome (OMIM:621277, 2/3)
- SVBP: neurodevelopmental disorder with ataxia, hypotonia, and microcephaly (OMIM:618569, 1/8)
- SLC37A4: Glycogen storage disease due to glucose-6-phosphatase deficiency type Ib (ORPHA:79259, occasional)
- TBCK: hypotonia, infantile, with psychomotor retardation and characteristic facies 3 (OMIM:616900, 3/7); TBCK-related encephalopathy-severe hypotonia-craniofacial dysmorphism syndrome (ORPHA:488632, occasional)
- RNASEH2B: Aicardi-Goutières syndrome (ORPHA:51, occasional)
- MT-TH: MELAS (ORPHA:550, very rare)
- SPEN: 1p36 deletion syndrome (ORPHA:1606, occasional)
- DNAJC19: Dilated cardiomyopathy with ataxia (ORPHA:66634, very rare)
- JKAMP: neurodevelopmental disorder with seizures and impaired intellectual and language development (OMIM:621533, 1/1)
- BMP6: Symptomatic form of HFE-related hemochromatosis (ORPHA:465508, occasional)
- CHD6: Hallermann-Streiff syndrome (ORPHA:2108, occasional)
- SKI: 1p36 deletion syndrome (ORPHA:1606, occasional)
- GAS1: Microform holoprosencephaly (ORPHA:280200, occasional)
- BICRA: Coffin-Siris syndrome 12 (OMIM:619325, 1/12)
- TG: thyroid dyshormonogenesis 3 (OMIM:274700, 4/4)
- CACNA1C: Timothy syndrome (OMIM:601005, 2/17)
- MT-ND4: MELAS (ORPHA:550, very rare)
- PRIM1: primordial dwarfism-immunodeficiency-lipodystrophy syndrome (OMIM:620005, 3/4)
- NOTCH3: autosomal recessive cerebral arteriopathy with subcortical infarcts and leukoencephalopathy 1 (OMIM:621295, 2/2)
- DOT1L: Nil-Deshwar neurodevelopmental syndrome (OMIM:621265, 2/8)
- DUOX2: thyroid dyshormonogenesis 6 (OMIM:607200)
- FOXI1: Pendred syndrome (ORPHA:705, frequent)
- YY1: Gabriele-de Vries syndrome (ORPHA:506358, occasional)
- DCAF17: Woodhouse-Sakati syndrome (ORPHA:3464, very frequent); Woodhouse-Sakati syndrome (OMIM:241080, 1/2)
- PAX8: hypothyroidism, congenital, nongoitrous, 2 (OMIM:218700, 5/5); Thyroid hypoplasia (ORPHA:95720, very frequent); Athyreosis (ORPHA:95713, very frequent); 1 more
- SPOP: Nabais Sa-de Vries Syndrome, Type 2 (OMIM:618829, 2/5)
- SUPT7L: FISCHER-ZIRNSAK PROGEROID SYNDROME (OMIM:621130, 1/1)
- UBR7: Li-Campeau syndrome (OMIM:619189, 4/7)
- TSHR: Thyroid hypoplasia (ORPHA:95720, very frequent); Athyreosis (ORPHA:95713, very frequent)
- MT-TS2: MELAS (ORPHA:550, very rare)
- OPA1: Autosomal dominant optic atrophy, classic form (ORPHA:98673, very rare)
- IRF4: Whipple disease (ORPHA:3452, occasional)
- WDPCP: Bardet-Biedl syndrome (ORPHA:110, occasional)
- SCAPER: Bardet-Biedl syndrome (ORPHA:110, occasional)
- PPIB: Autosomal dominant optic atrophy, classic form (ORPHA:98673, very rare)
- BUB1B: Mosaic variegated aneuploidy syndrome (ORPHA:1052, occasional)
- CLPB: 3-methylglutaconic aciduria-neonatal cataract-neurologic involvement-congenital neutropenia syndrome (ORPHA:445038, occasional)
- MPI (mannose phosphate isomerase): MPI-CDG (ORPHA:79319, occasional)
- JMJD1C (jumonji domain containing 1C): 22q11.2 deletion syndrome (ORPHA:567, occasional)
- MKS1: Bardet-Biedl syndrome (ORPHA:110, occasional)
- CEP19: Bardet-Biedl syndrome (ORPHA:110, occasional)
- NKX2-1 (NK2 homeobox 1): Athyreosis (ORPHA:95713, very frequent)
- BBS12: Bardet-Biedl syndrome (ORPHA:110, occasional)
- XRCC4: short stature, microcephaly, and endocrine dysfunction (OMIM:616541)
- ABCB11 (ATP binding cassette subfamily B member 11): Intrahepatic cholestasis of pregnancy (ORPHA:69665, very rare)
- C1QBP: combined oxidative phosphorylation deficiency 33 (OMIM:617713, 1/4)
- PRDM16: 1p36 deletion syndrome (ORPHA:1606, occasional)
- PTCRA: immunodeficiency 126, susceptibility to (OMIM:620931, 1/1)
- ALX4: Potocki-Shaffer syndrome (ORPHA:52022, occasional)
- MT-CO2 (mitochondrially encoded cytochrome c oxidase II): MELAS (ORPHA:550, very rare)
- GRM7: neurodevelopmental disorder with seizures, hypotonia, and brain imaging abnormalities (OMIM:618922, 1/11)
- RAG2: Omenn syndrome (ORPHA:39041, occasional)
- IL6ST: immunodeficiency 94 with autoinflammation and dysmorphic facies (OMIM:619750, 1/1)
- MT-ND1: MELAS (ORPHA:550, very rare)
- HESX1: Pituitary stalk interruption syndrome (ORPHA:95496, frequent)
- MPV17: mitochondrial DNA depletion syndrome 6 (hepatocerebral type) (OMIM:256810, 1/17)
- MT-ATP6 (mitochondrially encoded ATP synthase 6): Isolated ATP synthase deficiency (ORPHA:254913, occasional)
- APOE: Dysbetalipoproteinemia (ORPHA:412, occasional)
- NKX2-5: hypothyroidism, congenital, nongoitrous, 5 (OMIM:225250, 4/4); Athyreosis (ORPHA:95713, very frequent); Thyroid ectopia (ORPHA:95712, very frequent)
- SOX3: intellectual developmental disorder, X-linked, with panhypopituitarism (OMIM:300123)
- SLC25A36: hyperinsulinemic hypoglycemia, familial, 8 (OMIM:620211, 1/1)
- KDM6A: Kabuki syndrome 1 (OMIM:147920, 4/4)
- GTF2IRD2: Williams syndrome (ORPHA:904, occasional)
- NPHS1: congenital nephrotic syndrome, Finnish type (OMIM:256300)
- BBS10: Bardet-Biedl syndrome (ORPHA:110, occasional)
- PTCH1: Microform holoprosencephaly (ORPHA:280200, occasional)
- MT-ND5: MELAS (ORPHA:550, very rare)
- BBS7: Bardet-Biedl syndrome (ORPHA:110, occasional)
- FOXE1: Bamforth-Lazarus syndrome (OMIM:241850, 7/7); Athyreosis (ORPHA:95713, very frequent)
- BBS1: Bardet-Biedl syndrome (ORPHA:110, occasional)
- ANAPC1: Rothmund-Thomson syndrome type 1 (OMIM:618625, 2/10); Rothmund-Thomson syndrome type 1 (ORPHA:221008, occasional)
- BMP4: microphthalmia with brain and digit anomalies (OMIM:607932)
- RNU4-2: neurodevelopmental disorder with hypotonia, brain anomalies, distinctive facies, and absent language (OMIM:620851, 2/33)
- IPO8: VISS syndrome (OMIM:619472, 1/9)
- CEP57: Mosaic variegated aneuploidy syndrome (ORPHA:1052, occasional); mosaic variegated aneuploidy syndrome 2 (OMIM:614114, 3/4)
- MT-TS1: MELAS (ORPHA:550, very rare); Mitochondrial DNA-related progressive external ophthalmoplegia (ORPHA:663, frequent)
- IFNG: tuberous sclerosis 2 (OMIM:613254)
- ARL6IP6: Cutis marmorata telangiectatica congenita (ORPHA:1556, occasional)
- VPS37D (VPS37D subunit of ESCRT-I): Williams syndrome (ORPHA:904, occasional)
- ARVCF: 22q11.2 deletion syndrome (ORPHA:567, occasional)
- HSPG2: 1p36 deletion syndrome (ORPHA:1606, occasional)
- IL2RG: Omenn syndrome (ORPHA:39041, occasional)
- DNAH1: ciliary dyskinesia, primary, 37 (OMIM:617577, 1/1)
- FOXP1: FOXP1 Syndrome (ORPHA:391372, occasional)
- DUOXA2: thyroid dyshormonogenesis 5 (OMIM:274900)
- LIMK1: Williams syndrome (ORPHA:904, occasional)
- GTF2I: Williams syndrome (ORPHA:904, occasional)
- ROBO1: Pituitary stalk interruption syndrome (ORPHA:95496, frequent)
- TSC1: tuberous sclerosis 1 (OMIM:191100)
- AIRE: autoimmune polyendocrine syndrome type 1 (OMIM:240300, 13/101)
- BBS2 (Bardet-Biedl syndrome 2): Bardet-Biedl syndrome (ORPHA:110, occasional)
- SUFU: Microform holoprosencephaly (ORPHA:280200, occasional)
- ATP8B1: Intrahepatic cholestasis of pregnancy (ORPHA:69665, very rare)
- WFS1: Wolfram syndrome 1 (OMIM:222300); Wolfram-like syndrome (ORPHA:411590, occasional)
- FARSA (phenylalanyl-tRNA synthetase subunit alpha): Rajab interstitial lung disease with brain calcifications 2 (OMIM:619013, 1/1)
- MT-TF: MELAS (ORPHA:550, very rare)
- FBXO22: Tayoun-Maawali syndrome (OMIM:621184, 4/14)
- RNASEH2C: Aicardi-Goutières syndrome (ORPHA:51, occasional)
- COMT: 22q11.2 deletion syndrome (ORPHA:567, occasional)
- RNU7-1: Aicardi-Goutières syndrome (ORPHA:51, occasional); Aicardi-Goutieres syndrome 9 (OMIM:619487, 5/16)
- MT-TW: MELAS (ORPHA:550, very rare)
- LZTFL1: Bardet-Biedl syndrome (ORPHA:110, occasional)
- SAA1: AA amyloidosis (ORPHA:85445, very rare)
- PSMB10: Omenn syndrome (ORPHA:39041, occasional)
- PIK3C2A: oculocerebrodental syndrome (OMIM:618440, 2/3)
- IL7R: Omenn syndrome (ORPHA:39041, occasional)
- PROP1: pituitary hormone deficiency, combined, 2 (OMIM:262600)
- KMT2B: Dystonia 28 (ORPHA:589618, occasional)
- RRM2B: Autosomal dominant progressive external ophthalmoplegia (ORPHA:254892, very rare)
- ZBTB20: Primrose syndrome (OMIM:259050, 2/6)
- SLC26A4: Pendred syndrome (ORPHA:705, frequent); Thyroid hypoplasia (ORPHA:95720, very frequent); Athyreosis (ORPHA:95713, very frequent)
- LRRC7: autosomal dominant intellectual developmental disorder 77 (OMIM:621415, 1/1)
- MMP23B: 1p36 deletion syndrome (ORPHA:1606, occasional)
- DCLRE1C: Omenn syndrome (ORPHA:39041, occasional)
- ATP5F1A: Isolated ATP synthase deficiency (ORPHA:254913, occasional)
- RERE: 1p36 deletion syndrome (ORPHA:1606, occasional)
- PPFIA3: PPFIA3-related neurodevelopmental disorder (OMIM:621122, 1/1)
- KCNJ10: Pendred syndrome (ORPHA:705, frequent)
- PLAG1: Silver-Russell syndrome due to a point mutation (ORPHA:397590, occasional)
- UBE4B: 1p36 deletion syndrome (ORPHA:1606, occasional)
- SGPL1: nephrotic syndrome 14 (OMIM:617575, 4/4)
- STUB1: Autosomal recessive cerebellar ataxia due to STUB1 deficiency (ORPHA:412057, very rare)
- SGSM3: autosomal recessive intellectual developmental disorder 84 (OMIM:620401, 1/1)
- GABRD: 1p36 deletion syndrome (ORPHA:1606, occasional)
- ZIC2: Microform holoprosencephaly (ORPHA:280200, occasional)
- KAT6B: genitopatellar syndrome (OMIM:606170, 3/19); blepharophimosis - intellectual disability syndrome, SBBYS type (OMIM:603736); Blepharophimosis-intellectual disability syndrome, SBBYS type (ORPHA:3047, very frequent)
- TONSL: SPONASTRIME dysplasia (ORPHA:93357, occasional)
- FOXP3: Immune dysregulation-polyendocrinopathy-enteropathy-X-linked syndrome (ORPHA:37042, occasional); immune dysregulation-polyendocrinopathy-enteropathy-X-linked syndrome (OMIM:304790, 2/28)
- PLAAT3: lipodystrophy, familial partial, type 9 (OMIM:620683, 2/7)
- WDR4: Galloway-Mowat syndrome 6 (OMIM:618347, 3/4)
- SCLT1: Bardet-Biedl syndrome (ORPHA:110, occasional)
- LUZP1: 1p36 deletion syndrome (ORPHA:1606, occasional)
- FANCI: Fanconi anemia complementation group I (OMIM:609053, 3/3)
- B4GALT1: B4GALT1-CDG (ORPHA:79332, occasional)
- SUPT16H: 14q11.2 microduplication syndrome (ORPHA:261229, occasional)
- SLF2: Atelis syndrome 1 (OMIM:620184, 2/7)
- NUDCD3: Omenn syndrome (ORPHA:39041, occasional)
- FLVCR1: neurodevelopmental disorder with microcephaly, absent speech, and hypotonia (OMIM:621060, 2/2)
- BTNL2: Sarcoidosis (ORPHA:797, very rare)
- BBIP1: Bardet-Biedl syndrome (ORPHA:110, occasional)
- BCOR: microphthalmia, syndromic 2 (OMIM:300166, occasional)
- KLF1: anemia, congenital dyserythropoietic, type IVa (OMIM:613673, 1/2)
- HFE: Symptomatic form of HFE-related hemochromatosis (ORPHA:465508, occasional)
- TF: Congenital atransferrinemia (ORPHA:1195, occasional)
- DISP1: Microform holoprosencephaly (ORPHA:280200, occasional)
- SALL1: Townes-Brocks syndrome 1 (OMIM:107480); Townes-Brocks syndrome (ORPHA:857, occasional)
- GPR161: Pituitary stalk interruption syndrome (ORPHA:95496, frequent)
- ITCH: syndromic multisystem autoimmune disease due to ITCH deficiency (OMIM:613385, 4/10); Syndromic multisystem autoimmune disease due to Itch deficiency (ORPHA:228426, frequent)
- IKZF2: immunodysregulation with variable immunodeficiency and autoimmunity (OMIM:621233, 3/3)

Genes in whose patients this phenotype was looked for and not seen (4):
- MYT1L (myelin transcription factor 1 like): intellectual developmental disorder, autosomal dominant 39 (OMIM:616521, 0/1)
- SECISBP2 (SECIS binding protein 2): thyroid hormone metabolism, abnormal 1 (OMIM:609698, 0/4)
- SEL1L : neurodevelopmental disorder with hypotonia, poor growth, dysmorphic facies, and agammaglobulinemia (OMIM:621068, 0/3)
- TSHR : hypothyroidism due to TSH receptor mutations (OMIM:275200, 0/3)

Further genes annotated to more specific terms (70):
SMC1A GNAQ STAR AKT1 BAP1 THRA NIN AIP NEXMIF PDE4D PLAA POU3F4 BRAF OTX2 ARNT2 DDOST MRAP PCSK1 SMARCE1 STAG2 TERT STIL TXNRD2 MEN1 FOXA2
NDN RPL10 TBL1X SMARCB1 RBM28 DMXL2 OCA2 YRDC LEPR GNB1 MAGEL2 IRS4 NF2 SNRPN ATP6V1B2 FEM1B TRAF7 PDGFB GLIS3 GATA6 TBC1D24 TRAPPC9 GLI3 CPE CDH23
MC2R GPR101 SETBP1 TMEM67 LEP NNT KATNIP CTNNB1 THRB SMO SEL1L ADAMTSL1 SIM1 POMC PRKAR1A HID1 LHX3 PLCH1 TRHR B3GLCT
